# Junctional Epidermolysis Bullosa 1B, Severe

Organism: Rattus norvegicus
Source: Rat Genome Database disease ontology annotations
Evidence codes: ISO sequence orthology

Genes annotated directly (3):
- Lamc2 (laminin subunit gamma 2): ISO from ClinVar PMID:25741868
- Lamb3 (laminin subunit beta 3): ISO from OMIM; ISO from ClinVar PMID:10577906
- Lama3 (laminin subunit alpha 3): ISO from ClinVar PMID:10366601

Identifier: DOID:9001145
Synonyms: JEB1B
Parent terms: is a junctional epidermolysis bullosa Herlitz type
